mitochondrial complex IV deficiency nuclear type 8
Caenorhabditis elegans, Alliance of Genome Resources disease annotations

A COX deficiency, benign infantile mitochondrial myopathy characterized by normal early development followed by the onset of slowly progressive decline in neurologic function in the first decade of life resulting in gait difficulties, spasticity, dysarthria, hypotonia, and variable intellectual disability that has material basis in homozygous mutation in the TACO1 gene on chromosome 17q23.3.

Identifier: DOID:0070495
Synonyms: MC4DN8; TACO1-related condition
Parent terms: is a autosomal recessive disease; is a COX deficiency, benign infantile mitochondrial myopathy
Evidence codes: IEA electronic annotation

Associated genes (1):
- taco-1 (Transcriptional regulatory protein): implicated via orthology, IEA based on TACO1 (Hsa)
